# Interactions between immune cells and microRNAs in tumor microenvironment

Organism: Homo sapiens
Source: miEAA, miRPathDB WikiPathways mature

microRNAs (19):
hsa-miR-106a-5p, hsa-miR-125a-5p, hsa-miR-135a-5p, hsa-miR-135b-5p, hsa-miR-138-5p, hsa-miR-142-5p, hsa-miR-146a-5p, hsa-miR-146b-5p, hsa-miR-155-5p, hsa-miR-199a-5p, hsa-miR-200a-3p, hsa-miR-21-5p, hsa-miR-29b-1-5p, hsa-miR-29b-3p, hsa-miR-34b-5p, hsa-miR-422a, hsa-miR-503-3p, hsa-miR-590-5p, hsa-miR-630
